Organism: Homo sapiens
Source: ChEA3 tissue library, liver
Content: genes co-expressed with the factor in samples of this tissue

Co-expressed genes (300):
ZNF468, ZNF28, ZNF600, ZNF701, ZNF845, ZNF613, ZNF550, RPS9P1, OVOL1, EIF2B2, MAP9, ZNF321P, OBI1, AC093724.2, AC025335.1, UBE2Q2, RP11-309L24.4, ZNF137P, ZNF761, ZNF813, KHDRBS2, MRPS6, ASRGL1, ZNF415, PTMAP5,
SMPDL3B, ZNF432, ZNF614, ZNF702P, TRPV5, HSPA14, ZNF525, ZNF883, GRIP2, CTD-2331H12.8, TMEM167A, ZNF765, MED27, RCAN3, KRT8P46, TMED7-TICAM2, RHBDL2, RCN1P2, WDR77, MLEC, SLC25A51, RP11-260N14.1, NANOS1, RFPL3S, ZSCAN32,
FAM219B, CHFR, SPIN4, CHRNA5, ABHD11, TMF1, KRT4, ZNF57, ZNF154, ZNF267, RPL23AP53, FAM86EP, FER1L5, SMIM10L2B, SENP8, MISFA, DCUN1D2, CSNK1G1, ZNF211, RPS4XP16, ZNF649, TBC1D26, TMEM191C, TMEM102, ZNF718,
ZKSCAN7, CDIPTOSP, BRD3OS, SLC30A5, PRIM2, STRIP1, GS1-259H13.13, ZCCHC18, ZNF322, ZNF611, ZNF518A, ATXN7L3B, IQANK1, ERCC8, RCN1, EIF2AK3, RP11-848P1.9, UNC119B, TUBA1C, PARG, RAB28, RPL23AP1, CD99P1, LA16C-306E5.2, IDSP1,
SHQ1, ATE1OSP, C3orf38, SPTLC1, CSNK2A1, SPECC1L-ADORA2A, EDRF1, LRRC63, UBE2Q2P2, PUDP, RP11-611O2.3, INHCAP, KRAS, ZDHHC20, BMS1, RP11-145E5.5, AP4B1, CA5B, FUT4, GPN1, CYP4F25P, KRT18P7, STAM, CTD-2649C14.1, PPP1R2,
LRRC37A11P, PDPK1, LINC03124, GJB5, WASHC2EP, SMURF2P1, ZNF969P, RP11-1277A3.2, EOLA2, BBS12, ABC14-864958H18.2, ANOS2P, RP11-96L14.7, RP11-402G3.3, TDH, TSTD3P, ARID3B, OVOL2, MRPS31P4, AC144568.4, C6orf47, FADD, UBE2L3, HCAR3, ALX3,
PAX9, CENPN, USP3, RP11-834C11.7, TRIM17, ERVMER34-1, RIOX1, ROCK1, RPL23AP87, ENPP7P7, ENPP7P4, TMEM260, PDXDC1, CSPG4P10, VPS11, E2F4, ATCAY, CTNNBIP1, VIPR2, RP11-264F23.1, SLC9A7, ZBTB45P1, RP3-465N24.5, NOL10, RP11-727A23.1,
ZNF567, DCP1A, HSD3BP5, MATN1, MRPS31P5, PARGP1, AC092835.2, AC016582.2, CTD-2331H12.5, RPSAP41, BCRP2, EAF1, SLC68A1, RNF2, PDE4DIPP4, CCL27, ZDHHC4, CTD-2666L21.1, BAX, MED6, ZNF410, ZFP90, SUGT1P1, RHOBTB2, RP11-553K23.2,
RP11-23J9.7, RP11-307N16.6, CREB1, FGF10, AC213203.1, EIF4ENIF1, ARK2N, CSNK1A1, BEND3P3, LRRC37BP1, LGALS3, SCAMP1, HNRNPCP2, FAM187A, RP11-478C6.2, REP15, RP11-55J15.2, RP11-23J9.6, ZNF705EP, TRGV3, GLUD1P3, RAB40A, BET1L, FAM86B3P, DNAAF4,
AC092798.2, FAM74A4, DEF8, GAN, SPINT2, ERICH6, SYNJ2BP-COX16, AC018804.6, ULK4P2, RP11-206L10.8, RP11-302B13.1, CHMP4A, PTMAP2, OVCA2, CH17-478G19.2, RP11-15H20.8, SUGT1P3, ANKRD18EP, RP11-453E17.3, KTI12, CERS6, SDHAP1, OOSP1, BMS1P4, COX7BP2,
LRRC7, HOXA1, NBDY, HAPSTR1, SMG1P2, RP13-726E6.2, ZNF549, EXO5, ULK4P1, CFAP47, SPNS1, RP11-382B18.5, GAPDHS, ZNF404, H3P4, GTF3C2, ZNF14, LINC00674, MIPEPP3, ANKRD7, AC025263.3, FABP5, BMS1P3, METTL6, C5orf67,
RBBP4P1, C3orf80, RP3-454G6.2, HNRNPA1P7, PPP1R2P1, RPL23AP51, RPS10P16, CH17-385C13.2, FAM90A26, GJA9, CTD-2547E10.6, CSPG4P11, RP11-643G16.4, FUNDC1, RP11-83J16.3, H3-7, CR848007.2, AP002884.2, RP11-214K3.25, GLUD1P2, UCHL3, AC096579.13, NLRP3P1, NEURL4, ZSCAN5A

Transcription factor: ZNF816 (zinc finger protein 816)
